root caries
Homo sapiens, Harmonizome dataset DISEASES Text-mining Gene-Disease Association Evidence Scores

Set type: disease
Association: gene-disease associations from automated text-mining of biomedical literature
Measurement: association by text-mining

Genes (23):
- SMARCA4 (SWI/SNF related BAF chromatin remodeling complex subunit ATPase 4)
- SMARCA2 (SWI/SNF related BAF chromatin remodeling complex subunit ATPase 2)
- GPI (glucose-6-phosphate isomerase)
- DNPH1 (2'-deoxynucleoside 5'-phosphate N-hydrolase 1)
- GFER (growth factor, augmenter of liver regeneration)
- TECR (trans-2,3-enoyl-CoA reductase)
- KCNK6 (potassium two pore domain channel subfamily K member 6)
- WDR20 (WD repeat domain 20)
- DCD (dermcidin)
- SPSB1 (splA/ryanodine receptor domain and SOCS box containing 1)
- FXYD1 (FXYD domain containing ion transport regulator 1)
- CST4 (cystatin S)
- LTF (lactotransferrin)
- MMP2 (matrix metallopeptidase 2)
- LAX1 (lymphocyte transmembrane adaptor 1)
- MMP9 (matrix metallopeptidase 9)
- LY96 (lymphocyte antigen 96)
- MCM8 (minichromosome maintenance 8 homologous recombination repair factor)
- ALB (albumin)
- CSN1S1 (casein alpha s1)
- MPZ (myelin protein zero)
- CD79A (CD79a molecule)
- CTSB (cathepsin B)
